Organism: Xenopus tropicalis
Source: Alliance of Genome Resources disease annotations
Evidence codes: IEA electronic annotation

Associated genes (1):
- ctnnb1 (catenin beta 1): implicated via orthology, IEA based on CTNNB1 (Hsa)

Disease: autosomal dominant intellectual developmental disorder 19
An autosomal dominant intellectual developmental disorder that has material basis in an autosomal dominant mutation of the CTNNB1 gene on chromosome 3p22.1.
Identifier: DOID:0070049
Synonyms: autosomal dominant mental retardation 19; autosomal dominant non-syndromic intellectual disability 19; CTNNB1-RELATED SYNDROMIC INTELLECTUAL DISABILITY; MRD19; NEDSDV; neurodevelopmental disorder with spastic diplegia and visual defects
Parent terms: is a autosomal dominant intellectual developmental disorder
